Organism: Homo sapiens
Source: Harmonizome dataset GO Molecular Function Annotations 2015
Set type: molecular function

Genes (8):
- ATF2 (activating transcription factor 2)
- CREM (cAMP responsive element modulator)
- CRTC1 (CREB regulated transcription coactivator 1)
- CRTC2 (CREB regulated transcription coactivator 2)
- CRTC3 (CREB regulated transcription coactivator 3)
- DAPK3 (death associated protein kinase 3)
- DDIT3 (DNA damage inducible transcript 3)
- ICMT (isoprenylcysteine carboxyl methyltransferase)

Gene list: camp response element binding protein binding
Interacting selectively and non-covalently with the cAMP response element binding protein. (Gene Ontology, GO_0008140)
Link: http://amigo.geneontology.org/amigo/term/GO:0008140
